Organism: Mus musculus
Source: miEAA, miRTarBase mature

microRNAs (1):
- mmu-miR-15a-5p

microRNA set: Myo16
